neuroendocrine cell differentiation
Danio rerio, Gene Ontology annotations

The process in which a relatively unspecialized cell acquires specialized structural and/or functional features of a neuroendocrine cell. A neuroendocrine cell is a cell that receives input form a neuron which controls the secretion of an endocrine substance.

Identifier: GO:0061101
Parent terms: is a neuron differentiation; is a neuroepithelial cell differentiation
Child terms with annotated genes: intestinal type G enteroendocrine cell differentiation (1); intestinal type D enteroendocrine cell differentiation (5)
Aspect: biological process
Evidence codes: ISS sequence or structural similarity

Genes annotated directly (1):
- wnt11f2 (wnt 11, family member 2): involved in, ISS

Further genes annotated to more specific terms (5):
- pax6b (paired box 6b)
- rfx6 (regulatory factor X, 6)
- isl1a (ISL LIM homeobox 1a)
- cdx4 (caudal type homeobox 4)
- arxa (aristaless related homeobox a)
